Organism: Rattus norvegicus
Source: miEAA, GO Annotations indirect mature

microRNAs (1):
- rno-miR-30a-5p

microRNA set: vesicle lumen (GO:0031983)
